Organism: Mus musculus
Source: CellMarker 2.0
Tissue: Peritoneal cavity
Condition: normal

Marker genes (4):
- Adgre1 (adhesion G protein-coupled receptor E1): reported as F4/80; experiment (PMID 19716372)
- Cd5 (CD5 antigen): experiment (PMID 19716372)
- Igkv14-126 (immunoglobulin kappa variable 14-126): reported as IgM; experiment (PMID 19716372)
- Ptprc (protein tyrosine phosphatase receptor type C): reported as B220; experiment (PMID 19716372)

Cell type: B cell, Peritoneal cavity
Cell Ontology: CL:0000236
Papers: Cloning and expression of murine Ig genes from single B cells. Journal of immunological methods 2009 (PMID 19716372)
